Organism: Homo sapiens
Source: miEAA, NPInter precursor

microRNAs (1):
- hsa-mir-30c-1

microRNA set: HUS1
